Structure: lobula plate-lobula columnar neuron LPLC
Species: Drosophila melanogaster
Database: Alliance of Genome Resources curated wild-type expression
Description: Lobula complex columnar neuron with its soma in the lateral brain cell body rind (Shinomiya et al., 2022). It has a dendritic branch with more proximal arbors in the lobula more distal arbors in the lobula plate (Fischbach and Dittrich, 1989; Strausfeld and Gilbert, 1992; Shinomiya et al., 2019; Shinomiya et al., 2022). It has an axonal branch that projects to the central brain (Fischbach and Dittrich, 1989; Strausfeld and Gilbert, 1992; Shinomiya et al., 2019; Shinomiya et al., 2022).
Identifier: FBbt:00003880
Synonyms: Lccn1; lobula complex columnar neuron Lccn1; lobula plate-lobula neuron LPL; lobular complex columnar neuron Lccn1; LPLC
Parent terms: is a lobula complex columnar neuron
Child terms with annotated genes: type 1 lobula plate-lobula neuron (1)

Genes expressed here (1):
- Tlk (Tousled-like kinase): (adult stage, in situ reporter)
